Organism: Homo sapiens
Source: Gene Ontology annotations
Aspect: cellular component
Evidence codes: IBA biological aspect of ancestor; IDA direct assay; IEA electronic annotation; IMP mutant phenotype; IPI physical interaction; ISS sequence or structural similarity

Genes annotated directly (73):
- ANG (angiogenin): located in, IDA PMID:27518564; IDA PMID:29100074; IEA
- ATXN2 (ataxin 2): is active in, IBA | located in, IDA PMID:17392519
- ATXN2L (ataxin 2 like): is active in, IBA | located in, IDA PMID:23209657
- BPI (bactericidal permeability increasing protein): located in, IDA PMID:1937776
- C9orf72 (C9orf72-SMCR8 complex subunit): located in, IDA PMID:27037575; IEA
- CAPRIN1 (cell cycle associated protein 1): located in, IPI PMID:34799561; ISS; IEA
- CELF1 (CUGBP Elav-like family member 1): located in, IDA PMID:18164289
- CIRBP (cold inducible RNA binding protein): located in, ISS
- CTSG (cathepsin G): located in, IDA PMID:1937776
- DAZAP2 (DAZ associated protein 2): located in, IDA PMID:17984221; IDA PMID:33591310; IEA
- DDX1 (DEAD-box helicase 1): located in, IDA PMID:18335541; IEA
- DDX3X (DEAD-box helicase 3 X-linked): located in, IDA PMID:18596238; IDA PMID:21883093; IEA
- DDX6 (DEAD-box helicase 6): is active in, IBA | located in, IDA PMID:17392519; IDA PMID:26184334
- DHX36 (DEAH-box helicase 36): located in, IDA PMID:18854321; IEA
- DYRK3 (dual specificity tyrosine phosphorylation regulated kinase 3): located in, IDA PMID:23415227; IDA PMID:29973724
- EIF3B (eukaryotic translation initiation factor 3 subunit B): located in, IDA PMID:17984221; IEA
- EIF4E (eukaryotic translation initiation factor 4E): located in, IDA PMID:21883093; IEA
- EIF4G1 (eukaryotic translation initiation factor 4 gamma 1): located in, IDA PMID:17984221; IEA
- ELAVL1 (ELAV like RNA binding protein 1): located in, ISS (existence overlaps cellular response to oxidative stress); ISS; IEA
- ENDOV (endonuclease V): located in, IDA PMID:27573237; IDA PMID:31703097; IEA
- FMR1 (fragile X messenger ribonucleoprotein 1): is active in, IDA PMID:12417522; IBA | located in, IDA PMID:12417522; IEA
- FXR1 (FMR1 autosomal homolog 1): is active in, IDA PMID:12417522; IDA PMID:20417602; IBA | located in, IEA
- FXR2 (FMR1 autosomal homolog 2): is active in, IDA PMID:12417522; IBA | located in, IEA
- G3BP1: is active in, IDA PMID:32302570; IDA PMID:32302571; IDA PMID:32302572; IDA PMID:37379838; 1 more | located in, IDA PMID:30404792; IPI PMID:34799561; ISS (existence overlaps cellular response to oxidative stress); IEA
- G3BP2: is active in, IBA | located in, IMP PMID:23279204; IEA
- GIGYF2 (GRB10 interacting GYF protein 2): located in, IDA PMID:20696395
- HABP4 (hyaluronan binding protein 4): located in, IDA PMID:21771594; IEA
- HECA (HECA ribonucleoprotein granule regulator): is active in, IDA PMID:40153502
- HIPK2 (homeodomain interacting protein kinase 2): located in, IDA PMID:33591310; IEA
- HNRNPK (heterogeneous nuclear ribonucleoprotein K): located in, ISS (existence overlaps cellular response to oxidative stress)
- IGF2BP1 (insulin like growth factor 2 mRNA binding protein 1): is active in, IBA | located in, IDA PMID:17101699; IDA PMID:29476152; IEA
- IGF2BP2 (insulin like growth factor 2 mRNA binding protein 2): is active in, IBA | located in, IDA PMID:29476152; IEA
- IGF2BP3 (insulin like growth factor 2 mRNA binding protein 3): is active in, IBA | located in, IDA PMID:29476152; IEA
- KPNB1 (karyopherin subunit beta 1): located in, ISS (existence overlaps cellular response to oxidative stress); IEA
- L1RE1: located in, IDA PMID:17562864; IEA
- LARP1 (La ribonucleoprotein 1, translational regulator): is active in, IBA | located in, IDA PMID:25940091
- LARP4 (La ribonucleoprotein 4): colocalizes with, IDA PMID:21098120 | located in, IEA
- LARP4B (La ribonucleoprotein 4B): is active in, IBA | located in, IDA PMID:20573744
- LIN28A (lin-28 RNA binding posttranscriptional regulator A): located in, IDA PMID:17617744; IEA
- LSM14A (LSM14A mRNA processing body assembly factor): located in, IDA PMID:16484376; IDA PMID:17074753; IEA
- MBNL1 (muscleblind like splicing regulator 1): located in, IDA PMID:18335541
- MCRIP1 (MAPK regulated corepressor interacting protein 1): located in, IDA PMID:26184334; IEA
- MCRIP2 (MAPK regulated corepressor interacting protein 2): is active in, IEA | located in, IDA PMID:26184334; IEA
- NUFIP2 (nuclear FMR1 interacting protein 2): is active in, IBA | located in, IDA PMID:26184334; IEA
- OGFOD1 (2-oxoglutarate and iron dependent oxygenase domain containing 1): located in, IMP PMID:24550447
- PABPC1 (poly(A) binding protein cytoplasmic 1): is active in, IBA | located in, IDA PMID:21883093; IDA PMID:21940797; IEA
- PABPC4 (poly(A) binding protein cytoplasmic 4): is active in, IBA | located in, IDA PMID:21940797
- PRKAA2 (protein kinase AMP-activated catalytic subunit alpha 2): located in, ISS (existence overlaps cellular response to oxidative stress); IEA
- PRRC2B (proline rich coiled-coil 2B): located in, IDA PMID:41385325
- PUM1 (pumilio RNA binding family member 1): located in, IDA PMID:25340845; IEA
- PUM2 (pumilio RNA binding family member 2): located in, IDA PMID:25340845; ISS; IEA
- QKI (QKI, KH domain containing RNA binding): is active in, IDA PMID:37379838 | located in, IEA
- RBFOX1 (RNA binding fox-1 homolog 1): is active in, IDA PMID:29358748
- RBM4 (RNA binding motif protein 4): located in, IDA PMID:17284590
- RBPMS (RNA binding protein, mRNA processing factor): located in, IDA PMID:24860013; IDA PMID:26347403; IEA
- RBPMS2 (RNA binding protein, mRNA processing factor 2): located in, IDA PMID:24860013; IEA
- RC3H1 (ring finger and CCCH-type domains 1): is active in, IBA | located in, ISS; IEA
- RNF135 (ring finger protein 135): located in, IDA PMID:23950712; IEA
- ROCK1 (Rho associated coiled-coil containing protein kinase 1): is active in, IBA | located in, ISS (existence overlaps cellular response to oxidative stress); IEA
- RPTOR (regulatory associated protein of MTOR complex 1): located in, IDA PMID:25940091
- STAU1 (staufen double-stranded RNA binding protein 1): is active in, IBA | located in, ISS
- STAU2 (staufen double-stranded RNA binding protein 2): is active in, IBA | located in, IEA
- TIA1 (TIA1 cytotoxic granule associated RNA binding protein): located in, IDA PMID:21984414; IDA PMID:8576255; ISS (existence overlaps cellular response to oxidative stress); IEA
- TRIM21 (tripartite motif containing 21): is active in, IDA PMID:36692217 | located in, IEA
- TRIM25 (tripartite motif containing 25): located in, IDA PMID:23950712; IEA
- VCP (valosin containing protein): located in, IDA PMID:29804830; IEA
- YBX1 (Y-box binding protein 1): located in, IDA PMID:18335541
- YTHDF1 (YTH N6-methyladenosine RNA binding protein F1): located in, IDA PMID:32451507; IEA
- YTHDF2 (YTH N6-methyladenosine RNA binding protein F2): located in, IDA PMID:31292544; IDA PMID:32451507; IEA
- YTHDF3 (YTH N6-methyladenosine RNA binding protein F3): located in, IDA PMID:32451507; IEA
- ZFAND1 (zinc finger AN1-type containing 1): is active in, IBA | located in, IDA PMID:29804830; IEA
- ZFP36 (ZFP36 zinc finger CCCH-type): located in, IDA PMID:15014438; IDA PMID:21964062
- ZNFX1 (zinc finger NFX1-type containing 1): is active in, IDA PMID:33876776 | located in, IEA

Genes annotated directly: located in, IEA (12):
PKP1, UBAP2L, EIF4A1, MOV10, CSDE1, USP5, PQBP1, CASC3, PRRC2C, NXF1, PARP12, TARDBP

Genes annotated directly: located in, ISS; IEA (4):
- EIF2S1 (eukaryotic translation initiation factor 2 subunit alpha)
- GRB7 (growth factor receptor bound protein 7)
- NANOS3 (nanos C2HC-type zinc finger 3)
- TIAL1 (TIA1 cytotoxic granule associated RNA binding protein like 1)

Genes annotated directly: is active in, IBA (11):
- DDX19A (DEAD-box helicase 19A)
- DDX19B (DEAD-box helicase 19B)
- DDX25 (DEAD-box helicase 25)
- LARP1B (La ribonucleoprotein 1B)
- PABPC1L (poly(A) binding protein cytoplasmic 1 like)
- PABPC1L2A (poly(A) binding protein cytoplasmic 1 like 2A)
- PABPC3 (poly(A) binding protein cytoplasmic 3)
- PABPC4L (poly(A) binding protein cytoplasmic 4 like)
- PABPC5 (poly(A) binding protein cytoplasmic 5)
- RC3H2 (ring finger and CCCH-type domains 2)
- SSB (small RNA binding exonuclease protection factor La)

Complexes and other annotated entities (2):
- CAPRIN1-G3BP1, stress granules assembly regulating complex: located in, IPI PMID:34799561
- FMR1 RNA-binding homodimer: located in, IDA PMID:12417522

GO term: cytoplasmic stress granule
A dense aggregation in the cytosol composed of proteins and RNAs that appear when the cell is under stress.
Identifier: GO:0010494
Synonyms: cytoplasmic mRNP granule; stress granule
Parent terms: is a cytoplasmic ribonucleoprotein granule
